GO term: regulation of lipid transport
Species: Arabidopsis thaliana
Database: Gene Ontology annotations
Description: Any process that modulates the frequency, rate or extent of the directed movement of lipids into, out of or within a cell, or between cells, by means of some agent such as a transporter or pore.
Identifier: GO:0032368
Parent terms: is a regulation of transport; is a regulation of lipid localization
Regulates: regulates lipid transport
Child terms with annotated genes: positive regulation of lipid transport (2); regulation of intracellular lipid transport (3); regulation of acylglycerol transport (2)
Aspect: biological process
Evidence codes: IDA direct assay

Genes annotated directly (1):
- AT4G39690 (MICOS complex subunit): acts upstream of or within, IDA PMID:26898467

Further genes annotated to more specific terms (5):
- AT2G32380 (Transmembrane protein 97, Putative)
- AT1G05210 (Transmembrane protein 97, Putative)
- AT1G05220 (Transmembrane protein 97, Putative)
- AT2G38550 (Transmembrane proteins 14C)
- AT1G33265 (Transmembrane proteins 14C)
